Organism: Homo sapiens
Source: Harmonizome dataset GeneSigDB Published Gene Signatures
Set type: PubMedID
Association: gene-PubMedID associations by PubMedID of publication reporting gene signature
Measurement: association by data aggregation

Genes (18):
- HAL (histidine ammonia-lyase)
- IL2RG (interleukin 2 receptor subunit gamma)
- PBX3 (PBX homeobox 3)
- SERINC1 (serine incorporator 1)
- EVI2B (ecotropic viral integration site 2B)
- ALS2 (alsin Rho guanine nucleotide exchange factor ALS2)
- PRDX5 (peroxiredoxin 5)
- CPM (carboxypeptidase M)
- CST3 (cystatin C)
- ACTN4 (actinin alpha 4)
- AKR7A2 (aldo-keto reductase family 7 member A2)
- AHNAK (AHNAK nucleoprotein)
- TM7SF3 (transmembrane 7 superfamily member 3)
- CCND2 (cyclin D2)
- PLOD2 (procollagen-lysine,2-oxoglutarate 5-dioxygenase 2)
- LRRC8C (leucine rich repeat containing 8 VRAC subunit C)
- CD68 (CD68 molecule)
- CPLX1 (complexin 1)

Gene set: 15843827-TableS13
Study: PMID:15843827
Link: http://genesigdb.org/genesigdb/signaturedetail.jsp?signatureId=15843827-TableS13
